# Cryptophthalmos syndrome

Organism: Homo sapiens
Source: DisGeNET, all sources
Class: Disease or Syndrome

Score 0.3 or more (3):
- FRAS1 (Fraser extracellular matrix complex subunit 1)
- FREM2 (FRAS1 related extracellular matrix 2)
- GRIP1 (glutamate receptor interacting protein 1)

Score 0.1 to 0.3 (3):
FREM1, RAB18, TBC1D20

Score below 0.1, mostly text-mined (2):
FREM3, NT5E

UMLS: C0265233
